Transcription factor: Meis1 (Meis homeobox 1)
Species: Mus musculus
Database: TransmiR v3, ChIP-seq

Level 1: binding at a predicted promoter (156):
mmu-mir-6983 mmu-mir-219a-1 mmu-mir-706 mmu-mir-33 mmu-mir-5118 mmu-mir-8113 mmu-mir-7029 mmu-mir-34b mmu-mir-6999 mmu-mir-1962 mmu-mir-7087 mmu-mir-3960 mmu-mir-6978 mmu-mir-3099 mmu-mir-345 mmu-mir-8097 mmu-mir-6957 mmu-mir-223 mmu-mir-18a mmu-mir-7212 mmu-mir-1902 mmu-mir-7005 mmu-mir-7036b mmu-mir-208b mmu-mir-12201
mmu-mir-1895 mmu-mir-6982 mmu-mir-200b mmu-mir-6995 mmu-mir-8116 mmu-mir-19b-1 mmu-mir-7671 mmu-mir-5620 mmu-mir-100 mmu-mir-1950 mmu-mir-3083b mmu-mir-12180 mmu-mir-6394 mmu-mir-30a mmu-mir-203 mmu-mir-12196 mmu-mir-770 mmu-mir-1906-1 mmu-mir-7666 mmu-let-7a-2 mmu-mir-1941 mmu-mir-200a mmu-mir-8096 mmu-mir-12202 mmu-mir-6361
mmu-mir-8105 mmu-mir-24-1 mmu-mir-707 mmu-mir-7023 mmu-mir-92b mmu-mir-3086 mmu-mir-1942 mmu-mir-10a mmu-mir-7084 mmu-mir-7011 mmu-mir-12206 mmu-mir-7231 mmu-mir-7048 mmu-mir-5615-2 mmu-mir-8091 mmu-mir-8099-1 mmu-mir-1933 mmu-mir-7094-1 mmu-mir-8094 mmu-mir-326 mmu-mir-8102 mmu-mir-12178 mmu-mir-6928 mmu-mir-429 mmu-mir-12197
mmu-mir-26a-1 mmu-mir-17 mmu-mir-3064 mmu-mir-6376 mmu-mir-6546 mmu-mir-101c mmu-mir-1897 mmu-mir-6963 mmu-mir-1945 mmu-mir-7688 mmu-mir-350 mmu-mir-7220 mmu-mir-1949 mmu-mir-338 mmu-mir-1a-1 mmu-mir-7656 mmu-mir-7676-2 mmu-mir-19a mmu-mir-7063 mmu-mir-5106 mmu-mir-23b mmu-mir-21c mmu-mir-12205 mmu-mir-5124a mmu-mir-7019
mmu-mir-7085 mmu-mir-7667 mmu-mir-5131 mmu-mir-6929 mmu-mir-133a-2 mmu-mir-713 mmu-mir-6953 mmu-mir-27b mmu-mir-1668 mmu-mir-9-3 mmu-mir-486b mmu-mir-16-2 mmu-mir-5135 mmu-mir-6933 mmu-mir-8108 mmu-mir-7655 mmu-mir-7689 mmu-mir-615 mmu-mir-7094-2 mmu-mir-7665 mmu-mir-15b mmu-mir-1946b mmu-mir-146b mmu-mir-34c mmu-mir-684-2
mmu-mir-7676-1 mmu-mir-5113 mmu-mir-7059 mmu-mir-7060 mmu-mir-7073 mmu-mir-3473c mmu-mir-138-2 mmu-mir-710 mmu-mir-3473e mmu-mir-8120 mmu-mir-7235 mmu-mir-125b-1 mmu-mir-6236 mmu-mir-124-2 mmu-mir-708 mmu-mir-1970c mmu-mir-103-1 mmu-mir-1893 mmu-mir-193a mmu-mir-1231 mmu-mir-8104 mmu-mir-20a mmu-mir-6975 mmu-mir-7219 mmu-mir-2861
mmu-mir-92a-1 mmu-mir-6977 mmu-mir-7687 mmu-mir-10b mmu-mir-7055 mmu-mir-688

Level 2: binding at a promoter supported by high-throughput data (126):
- mmu-mir-6922
- mmu-mir-677
- mmu-mir-6998
- mmu-mir-207
- mmu-mir-6960
- mmu-mir-1291
- mmu-mir-6403
- mmu-mir-3473d
- mmu-mir-142a
- mmu-mir-1958
- mmu-mir-678
- mmu-mir-7020
- mmu-mir-106b
- mmu-mir-1967
- mmu-mir-21a
- mmu-mir-5123
- mmu-mir-1192
- mmu-mir-6976
- mmu-mir-6905
- mmu-mir-7068
- mmu-mir-7082
- mmu-mir-6970
- mmu-mir-423
- mmu-mir-181b-2
- mmu-mir-698
- mmu-mir-181a-2
- mmu-mir-3569
- mmu-mir-7026
- mmu-mir-3535
- mmu-mir-1982
- mmu-mir-6966
- mmu-mir-3572
- mmu-mir-7065
- mmu-mir-6951
- mmu-mir-26b
- mmu-mir-6987
- mmu-mir-3094
- mmu-mir-6986
- mmu-mir-1249
- mmu-let-7d
- mmu-mir-7670
- mmu-mir-692-1
- mmu-mir-8095
- mmu-mir-7015
- mmu-mir-6345
- mmu-mir-7024
- mmu-mir-6924
- mmu-mir-6968
- mmu-mir-5133
- mmu-mir-7225
- mmu-mir-6907
- mmu-mir-6910
- mmu-mir-671
- mmu-mir-7047
- mmu-mir-3092
- mmu-mir-7042
- mmu-mir-7064
- mmu-mir-25
- mmu-mir-664
- mmu-mir-7088
- mmu-mir-877
- mmu-mir-5122
- mmu-mir-1929
- mmu-mir-93
- mmu-mir-3068
- mmu-mir-6949
- mmu-mir-7119
- mmu-mir-7049
- mmu-mir-499
- mmu-mir-6990
- mmu-mir-5618
- mmu-mir-6971
- mmu-mir-343
- mmu-let-7a-1
- mmu-mir-7053
- mmu-mir-7001
- mmu-mir-3060
- mmu-mir-6371
- mmu-mir-7071
- mmu-mir-6967-2
- mmu-mir-5121
- mmu-mir-7014
- mmu-mir-6387
- mmu-mir-29a
- mmu-mir-1938
- mmu-mir-7a-1
- mmu-mir-8107
- mmu-mir-700
- mmu-mir-7675
- mmu-mir-7669
- mmu-mir-491
- mmu-mir-7668
- mmu-mir-8114
- mmu-mir-7006
- mmu-mir-8106
- mmu-mir-7079
- mmu-mir-6964
- mmu-mir-6921
- mmu-mir-7648
- mmu-mir-219c
- mmu-mir-7021
- mmu-mir-6407
- mmu-mir-6932
- mmu-mir-3618
- mmu-mir-721
- mmu-mir-7009
- mmu-mir-652
- mmu-mir-29b-1
- mmu-mir-6994
- mmu-mir-148b
- mmu-mir-1907
- mmu-mir-1981
- mmu-mir-6902
- mmu-mir-761
- mmu-mir-6956
- mmu-mir-7089
- mmu-mir-6920
- mmu-mir-3062
- mmu-mir-1306
- mmu-mir-3084-1
- mmu-mir-1839
- mmu-mir-7013
- mmu-let-7f-1
- mmu-mir-301a
- mmu-mir-1960
- mmu-mir-8101
